Organism: Homo sapiens
Source: ChEA3 tissue library, skin
Content: genes co-expressed with the factor in samples of this tissue

Co-expressed genes (300):
HOXC4, RP11-344N17.3, RP11-344N17.15, OR2S1P, RNASE3, PLA2G12AP1, GRK6P1, RP11-398A8.1, TMT1B, RNASE2, RP11-641C17.3, SSX9P, AGAP14P, BAK1P1, BCO1, RP11-56P9.10, RP11-834C11.12, RP11-49I11.2, HMGN2P39, AC004980.10, RP11-290P14.2, RP11-1042B17.4, RP11-143H17.1, RP1-172N19.3, RP11-416N13.1,
ZNF572, FTHL18P, HOXB8, RP11-345I18.4, OR13C6P, MNX1, TMEM106C, NKX2-5, PDXP, KDM4D, PRCC, RPS2, XPO6P1, ATP6V0E2, RP1-128O3.5, RP4-740C4.5, PCOTH, GATA4, MRPL37, GS1-257G1.1, HOXB5, DNAJA1P6, HOXB9, FDPSP4, CTDNEP1,
RFC2, CIMAP1D, RBBP7, PRR14, MAZ, C1orf35, SF3B4, HOXB4, EMD, HOXB6, RFC5, CDK4, CYCSP5, ZNF768, CD2BP2, MRFAP1, HOXB2, PRPF19, C1QL4, FAM86EP, RP11-163O19.8, GDI1, KRT19P3, FOXRED2, RNF40,
SMIM45, NF1P7, MRPL12, TDH, SIGMAR1, AC092106.1, LBX1, POLD2, ZNF703, HIRIP3, DUTP2, DNAAF5, RP11-361A23.3, POU4F1, HEY1, RP11-415I12.2, HOXB3, HOXB7, NOXRED1, HOXC5, PRKCSH, AL049829.1, RP11-677M14.5, AC010522.1, RPSAP20,
FAM106C, CCDC86, UBE2M, PICK1, RPS16, RP11-651J20.1, HOXC9, NKX6-1, HMX1, AC006449.1, AC006449.2, SF3A2, SUV39H1, RHOXF1P3, SAP18P3, E2F6P4, DCLRE1B, ENTREP3, ARHGDIA, AC093838.4, PYGO2, SHMT2, EXO1, MYBL2, SHISA8,
AATF, HOXC13, TMUB1, LIPT2, ZNF503, RP11-761N21.2, ARF1, C1QTNF9B, TBC1D13, RP11-359H3.1, CDK16, NCAPH, RP11-75A9.1, TBC1D10B, RP11-5P18.10, GSC, ZNF524, PDX1, USP21, PRKACA, ZNF17, CIZ1, GSK3A, U2AF2, MON1A,
RP11-115A14.1, RECQL4, RP11-485C11.1, CDT1, TYMS, CDX2, H1-0, IRAK1, CHERP, RNF167, RP11-10L12.2, FUZ, MLF2, DDRGK1, CSNK1E, SF3B2, SPDYC, PCNA, RP11-34P1.4, LRRC73, TRAPPC1, ASF1B, APEX2, FAM50A, HOXC6,
RNASEH2C, EIF5A, ZFYVE19, NUP210P3, TBX20, NOC4L, BARHL2, PPP1R8, MRPL4, EIF2B1, RELA, PRDM13, CCDC124, HOXA5, PPP4C, RP11-336N8.4, AKT1S1, HOXD13, PAGR1, C19orf81, NKX3-2, OR5B21, MRPS34, FEN1, RAD23A,
CDKN2A, RBM42, HMGB3P23, RAVER1, RP11-177C12.1, TIMCC, SCAF1, TSSK6, TUBG1, AC004980.8, PRMT6, RPS20P32, GAR1, DPM2, MEPCE, BAX, GLA, PPP5C, INO80E, CDIPT, POLDIP2, DHX30, TSEN34, RP11-216L13.17, PYCR2,
RPL8, FTH1P1, ANP32B, NCKIPSD, RNPEP, ADRM1, SZRD1, UBE2S, TAGLN2, SNRPB, NFKBIL1, OTUD5, STX5, AC018755.16, DHFR, MCAT, DYNC2I2, FARSA, HMGA1P1, AC009336.19, RP11-573M3.3, FN3KRP, AMOT, FBXL6, AGBL5,
APOOP4, ULBP3, HNRNPUL1, AAMP, SEPHS2, MEN1, NABP2, RNF187, ZNF653, PCBP1, CTC-512J14.5, GTF3C2, SH3GL1P3, PPP2R5D, KHSRP, TUFM, MAGOH, SUFU, GFER, STUB1, RP6-24A23.6, CFL1, PRDX2P4, ZNF777, NDUFA5P4,
SRSF9, KATNB1, RRM2P2, CCDC106, SF3A1, CLPTM1, CRTC2, RPS2P48, SPINK2, RAB5C, AP000654.5, NAA10, ATP6AP1, TAB1, RPL29, MRPL34, ELOF1, RP11-831H9.11, PRDM12, RP11-101E3.5, SENP3, RP11-60C6.5, ECI1, MCIDAS, PRR22

Transcription factor: HOXA4 (homeobox A4)
